Organism: Homo sapiens
Source: Harmonizome dataset Reactome Pathways 2014
Set type: pathway

Genes (100):
- AHCTF1 (AT-hook containing transcription factor 1)
- AURKB (aurora kinase B)
- B9D2 (B9 domain containing 2)
- BIRC5 (baculoviral IAP repeat containing 5)
- BUB1 (BUB1 mitotic checkpoint serine/threonine kinase)
- BUB1B (BUB1 mitotic checkpoint serine/threonine kinase B)
- BUB3 (BUB3 mitotic checkpoint protein)
- CCNB1 (cyclin B1)
- CCNB2 (cyclin B2)
- CDC20 (cell division cycle 20)
- CDCA5 (cell division cycle associated 5)
- CDCA8 (cell division cycle associated 8)
- CDK1 (cyclin dependent kinase 1)
- CENPA (centromere protein A)
- CENPC (centromere protein C)
- CENPE (centromere protein E)
- CENPF (centromere protein F)
- CENPH (centromere protein H)
- CENPI (centromere protein I)
- CENPK (centromere protein K)
- CENPL (centromere protein L)
- CENPM (centromere protein M)
- CENPN (centromere protein N)
- CENPO (centromere protein O)
- CENPP (centromere protein P)
- CENPQ (centromere protein Q)
- CENPS (centromere protein S)
- CENPT (centromere protein T)
- CENPU (centromere protein U)
- CKAP5 (cytoskeleton associated protein 5)
- CLASP1 (cytoplasmic linker associated protein 1)
- CLASP2 (cytoplasmic linker associated protein 2)
- CLIP1 (CAP-Gly domain containing linker protein 1)
- DSN1 (DSN1 component of MIS12 kinetochore complex)
- ERCC6L (ERCC excision repair 6 like DNA helicase)
- HDAC8 (histone deacetylase 8)
- INCENP (inner centromere protein)
- ITGB3BP (integrin subunit beta 3 binding protein)
- KIF18A (kinesin family member 18A)
- KIF2A (kinesin family member 2A)
- KIF2B (kinesin family member 2B)
- KIF2C (kinesin family member 2C)
- KNL1 (kinetochore scaffold 1)
- KNTC1 (kinetochore associated 1)
- MAD1L1 (mitotic arrest deficient 1 like 1)
- MAD2L1 (mitotic arrest deficient 2 like 1)
- MAPRE1 (microtubule associated protein RP/EB family member 1)
- MIS12 (MIS12 kinetochore complex component)
- NDC80 (NDC80 kinetochore complex component)
- NDE1 (nudE neurodevelopment protein 1)
- NDEL1 (nudE neurodevelopment protein 1 like 1)
- NSL1 (NSL1 component of MIS12 kinetochore complex)
- NUDC (nuclear distribution C, dynein complex regulator)
- NUF2 (NUF2 component of NDC80 kinetochore complex)
- NUP107 (nucleoporin 107)
- NUP133 (nucleoporin 133)
- NUP160 (nucleoporin 160)
- NUP37 (nucleoporin 37)
- NUP43 (nucleoporin 43)
- NUP85 (nucleoporin 85)
- NUP98 (nucleoporin 98 and 96 precursor)
- PAFAH1B1 (platelet activating factor acetylhydrolase 1b regulatory subunit 1)
- PDS5A (PDS5 cohesin associated factor A)
- PDS5B (PDS5 cohesin associated factor B)
- PLK1 (polo like kinase 1)
- PMF1 (polyamine modulated factor 1)
- PPP1CC (protein phosphatase 1 catalytic subunit gamma)
- PPP2CA (protein phosphatase 2 catalytic subunit alpha)
- PPP2CB (protein phosphatase 2 catalytic subunit beta)
- PPP2R1A (protein phosphatase 2 scaffold subunit Aalpha)
- PPP2R1B (protein phosphatase 2 scaffold subunit Abeta)
- PPP2R5A (protein phosphatase 2 regulatory subunit B'alpha)
- PPP2R5B (protein phosphatase 2 regulatory subunit B'beta)
- PPP2R5C (protein phosphatase 2 regulatory subunit B'gamma)
- PPP2R5D (protein phosphatase 2 regulatory subunit B'delta)
- PPP2R5E (protein phosphatase 2 regulatory subunit B'epsilon)
- RAD21 (RAD21 cohesin complex component)
- RANBP2 (RAN binding protein 2)
- RANGAP1 (Ran GTPase activating protein 1)
- RCC2 (regulator of chromosome condensation 2)
- RPS27 (ribosomal protein S27)
- SEC13 (SEC13 homolog, nuclear pore and COPII component)
- SEH1L (SEH1 like nucleoporin)
- SGO1 (shugoshin 1)
- SGO2 (shugoshin 2)
- SKA1 (spindle and kinetochore associated complex subunit 1)
- SKA2 (spindle and kinetochore associated complex subunit 2)
- SMC1A (structural maintenance of chromosomes 1A)
- SMC3 (structural maintenance of chromosomes 3)
- SPC24 (SPC24 component of NDC80 kinetochore complex)
- SPC25 (SPC25 component of NDC80 kinetochore complex)
- SPDL1 (spindle apparatus coiled-coil protein 1)
- STAG1 (STAG1 cohesin complex component)
- STAG2 (STAG2 cohesin complex component)
- TAOK1 (TAO kinase 1)
- WAPL (WAPL cohesin release factor)
- XPO1 (exportin 1)
- ZW10 (zw10 kinetochore protein)
- ZWILCH (zwilch kinetochore protein)
- ZWINT (ZW10 interacting kinetochore protein)

Gene list: Resolution of Sister Chromatid Cohesion
Link: http://www.reactome.org/PathwayBrowser/#/R-HSA-2500257
